Organism: Rattus norvegicus
Source: miEAA, miRWalk GO mature

microRNAs (2):
rno-miR-1-3p, rno-miR-494-3p

microRNA set: GO0007267 cell cell signaling
